Organism: Homo sapiens
Source: DSigDB
Evidence: PubChem bioassay activity

Targets (2):
- NR3C1 (nuclear receptor subfamily 3 group C member 1): Potency 6.74 uM; Ratio Potency (uM) 7.67697 uM; Potency 25.1189 uM
- AR (androgen receptor): Ratio Potency (uM) 4.41903 uM; Potency 5.3538 uM; Potency 7.9433 uM; Potency 11.8832 uM

Compound: carbamazepine
